microRNA: gga-miR-1622
Species: Gallus gallus
Database: miRDB v6.0
Method: targets predicted by MirTarget, scored from 50 to 100; a score above 80 is most likely real

Predicted targets, score 80 to 90 (79):
- ADAMTS17 (ADAM metallopeptidase with thrombospondin type 1 motif 17)
- ADAMTS5 (ADAM metallopeptidase with thrombospondin type 1 motif 5)
- ADGRD1 (adhesion G protein-coupled receptor D1)
- AHCTF1 (AT-hook containing transcription factor 1)
- ANK3 (ankyrin 3)
- C1orf198 (C1orf198 homolog)
- C2orf50 (chromosome 2 open reading frame 50)
- CDYL2 (chromodomain Y-like 2)
- COL4A1 (collagen type IV alpha 1 chain)
- COMMD2 (COMM domain containing 2)
- CREB1 (cAMP responsive element binding protein 1)
- CSMD3 (CUB and Sushi multiple domains 3)
- CTCF (CCCTC-binding factor)
- CWH43 (cell wall biogenesis 43 C-terminal homolog)
- DNAJC13 (DnaJ heat shock protein family (Hsp40) member C13)
- DOK6 (docking protein 6)
- DOK7 (docking protein 7)
- ELK4 (ELK4, ETS transcription factor)
- ERBB4 (erb-b2 receptor tyrosine kinase 4)
- ESYT2 (extended synaptotagmin 2)
- EXOC5 (exocyst complex component 5)
- FAN1 (FANCD2/FANCI-associated nuclease 1)
- FGD4 (FYVE, RhoGEF and PH domain containing 4)
- GAB1 (GRB2 associated binding protein 1)
- GABRD (gamma-aminobutyric acid type A receptor delta subunit)
- HBP1 (HMG-box transcription factor 1)
- HNRNPLL (heterogeneous nuclear ribonucleoprotein L like)
- IGFBP1 (insulin like growth factor binding protein 1)
- INO80 (INO80 complex subunit)
- JAG1 (jagged canonical Notch ligand 1)
- KCNH5 (potassium voltage-gated channel subfamily H member 5)
- KDM3A (lysine demethylase 3A)
- KLF13 (Kruppel like factor 13)
- KMT5B (lysine methyltransferase 5B)
- LEO1 (LEO1 homolog, Paf1/RNA polymerase II complex component)
- LHFPL3 (LHFPL tetraspan subfamily member 3)
- LIPG (lipase G, endothelial type)
- LNPEP (leucyl and cystinyl aminopeptidase)
- LRIG3 (leucine rich repeats and immunoglobulin like domains 3)
- MAT2L (methionine adenosyltransferase 2 like)
- MBIP (MAP3K12 binding inhibitory protein 1)
- METTL6 (methyltransferase like 6)
- MOSPD1 (motile sperm domain containing 1)
- MTMR8 (myotubularin related protein 8)
- MYSM1 (Myb like, SWIRM and MPN domains 1)
- NDFIP2 (Nedd4 family interacting protein 2)
- NHS (NHS actin remodeling regulator)
- NPTX2 (neuronal pentraxin 2)
- OSBPL8 (oxysterol binding protein like 8)
- PCDH18 (protocadherin 18)
- PLK4 (polo like kinase 4)
- PNRC2 (proline rich nuclear receptor coactivator 2)
- PPP2R5D (protein phosphatase 2 regulatory subunit B'delta)
- PROX1 (prospero homeobox 1)
- PRR16 (proline rich 16)
- PSD3 (pleckstrin and Sec7 domain containing 3)
- PXDN (peroxidasin)
- QDPR (quinoid dihydropteridine reductase)
- RCL1 (RNA terminal phosphate cyclase like 1)
- RORA (RAR related orphan receptor A)
- RTN4 (reticulon 4)
- SGTB (small glutamine rich tetratricopeptide repeat containing beta)
- SHISA9 (shisa family member 9)
- SMAD9 (SMAD family member 9)
- SORBS2 (sorbin and SH3 domain containing 2)
- SPAG9 (sperm associated antigen 9)
- STARD13 (StAR related lipid transfer domain containing 13)
- SUZ12 (SUZ12 polycomb repressive complex 2 subunit)
- TBC1D8B (TBC1 domain family member 8B)
- TFB1M (transcription factor B1, mitochondrial)
- TMEM204 (transmembrane protein 204)
- TRIM2 (tripartite motif containing 2)
- TRMT9B (tRNA methyltransferase 9B (putative))
- TRPS1 (transcriptional repressor GATA binding 1)
- TSTD1 (thiosulfate sulfurtransferase like domain containing 1)
- UBE2V2 (ubiquitin conjugating enzyme E2 V2)
- VILL (villin like)
- VTI1B (vesicle transport through interaction with t-SNAREs 1B)
- ZC3H12B (zinc finger CCCH-type containing 12B)

Predicted targets, score 90 to 100 (34):
ZFAND5, GABRG2, DOCK5, JAZF1, CEP85L, ZMIZ1, HECTD2, AP4S1, STXBP5, PIN1, KNDC1, ORAOV1, TBK1, ANKS1B, CYP26A1, BTAF1, GABRA1, MTMR10, CARMIL1, MAPRE2, PPP3R1, NR1D2, FXR1, SLC38A2, PPHLN1,
ZNRF2, LCA5, MKX, UNK, SCN1A, DUSP6, PHF6, PCNX1, SPTLC1

Transcript models since retired from RefSeq, score 80 or more (86):
XM_015293637, XM_015288290, XM_015277292, XM_015285579, XM_015282589, XM_015280478, XM_015285577, XM_015285581, XM_004935980, XM_015285578, XM_015288066, XM_004935981, XM_015278889, XM_015288072, XM_015278887, XM_015281552, XM_015285585, XM_015295543, XM_015290428, XM_015285595, XM_015295542, XM_015285582, XM_004949076, XM_015295338, XM_015297107,
XM_015285599, XM_015285584, XM_004949075, XM_015282590, XM_015288805, XM_015281331, XM_015295544, XM_004935987, XM_015285587, XM_015295540, XM_004936040, XM_004937731, XM_015276724, XM_015277249, XM_015282415, XM_015285570, XM_004937723, XM_015281327, XM_015285598, XM_004937583, XM_015285575, XM_015277823, XM_015285589, XM_015280479, XM_015285591,
XM_015285574, XM_015285506, XM_015283621, XM_015288799, XM_015285571, XM_015285576, XM_015288794, XM_015284485, XM_004937725, XM_015285272, XM_015283736, XM_015285573, XM_015278888, XM_015285597, XM_015288813, XM_015279120, XM_015290641, XM_015285580, XM_015288288, XM_015277824, XM_418324, XM_015290427, XM_420402, XM_015285583, XM_015290433,
XM_015285572, XM_015286823, XM_015283042, XM_015283165, XM_015285588, XM_004937722, XM_015295541, XM_015295547, XM_015297322, XM_015279090, XM_015295548
